# negative regulation of viral life cycle (GO:1903901)

Organism: Homo sapiens
Source: miEAA, GO Annotations mature

microRNAs (1):
hsa-miR-30c-5p
